GOBP_REGULATION_OF_ISOTYPE_SWITCHING
Homo sapiens, MSigDB 2026.2.Hs, GO biological process

regulation of isotype switching

Exact source: GO:0045191

Members (23):
IL10, KMT5C, PARP3, SLC15A4, MSH2, SHLD3, MLH1, CLCF1, SUPT6H, TNFSF4, RIF1, KMT5B, PAXIP1, PMS2, SHLD2, MAD2L2, TP53BP1, HMCES, IL4, TNFSF13, SHLD1, TGFB1, TFRC
